MIR1915HG (Homo sapiens): relations recorded in curated interaction databases

MIR1915HG interacts with ELAVL1 (BioGRID) [PMID 19322201]; HNRNPH1 (BioGRID) [PMID 26760575].